GPC4 (Homo sapiens): relations recorded in MSigDB transcription factor motif sets

GPC4 has its expression controlled by CEBPA; CEBPD; EGR2; EN1; ESR1; ETS2; GABPA; GABPB2; GTF2A1; GTF2A2; GTF3A; HNF1A; IL10; LEF1; MAF; MAZ; MEF2A; MTF1; MYB; NFE2L1; PAX4; PAX8; PBX1; POU2F1; POU3F2.
GPC4 has its expression controlled by SOX5; SP1; STAT5A; STAT6; TCF4; TEF; TFAP4; TGIF1; ZEB1; ZHX2.